Peyronie disease
Homo sapiens, Enrichr library Rare Diseases AutoRIF Gene Lists

Set type: genes associated with a disease
Resource: https://amp.pharm.mssm.edu/geneshot/

Genes (121):
ACD, ACTA2, ACTC1, ACTG2, AFM, AFP, ALK, ANG, APP, AQP1, ASL, BAX, BID, BMP2, C3, C7, CAD, CAPS, CASP3, CASP8, CAST, CCL2, CCN2, CD34, CFI,
COIL, CPD, CTNNB1, DPT, DROSHA, EGR1, F2, FAS, FASLG, FES, FGF2, GAN, GAPDH, GDA, GUSB, HBA1, HDAC2, HDAC3, HDAC4, HDAC7, HLA-A, HLA-B, HMOX1, HPSE, ICOS,
ID2, IGF1, IGFBP3, IL6, INHA, ITCH, KIT, KLHL27, LAT, LIMK2, MAL, MARCO, MIP, MMP13, MMP2, MMP3, MMP9, MSC, MSN, MSTN, MTOR, MYF5, NODAL, NOS2, NOS3,
NOTO, NOX4, NUMB, PALM, PARP1, PDE4A, PDE5A, PDGFRB, PIP, POMC, POSTN, PRKN, PTS, PTX3, RAC1, REN, RHO, RHOA, ROCK1, ROCK2, SCD, SCT, SERPINH1, SHBG, SLK,
SMAD1, SMAD2, SMAD3, SMAD4, SMAD6, SMAD7, STS, TANK, TBP, TEC, TGFB1, TGFB2, TGFB3, TLE5, TNF, TP53, TTPA, UNG, UROS, WNT10B, WNT2
